# Acute urticaria

Organism: Homo sapiens
Source: DisGeNET, all sources
Class: Disease or Syndrome

Score below 0.1, mostly text-mined (17):
- ABO (ABO, alpha 1-3-N-acetylgalactosaminyltransferase and alpha 1-3-galactosyltransferase)
- ADRB2 (adrenoceptor beta 2)
- CP (ceruloplasmin)
- CRP (C-reactive protein)
- FCER2 (Fc epsilon receptor II)
- FLNA (filamin A)
- GYPA (glycophorin A (MNS blood group))
- GYPB (glycophorin B (MNS blood group))
- GYPE (glycophorin E (MNS blood group))
- HP (haptoglobin)
- IL10 (interleukin 10)
- IL13 (interleukin 13)
- IL18 (interleukin 18)
- PGD (phosphogluconate dehydrogenase)
- PGM1 (phosphoglucomutase 1)
- TBXA2R (thromboxane A2 receptor)
- CEP68 (centrosomal protein 68)

UMLS: C0234935
